# 4930593A02Rik

Organism: Mus musculus
Source: miEAA, NPInter mature

microRNAs (10):
mmu-miR-1224-5p, mmu-miR-196b-5p, mmu-miR-19a-3p, mmu-miR-452-3p, mmu-miR-200c-3p, mmu-miR-133c, mmu-miR-290a-5p, mmu-miR-196a-5p, mmu-miR-96-5p, mmu-miR-19b-3p
